Organism: Saccharomyces cerevisiae S288C
Source: Gene Ontology annotations
Aspect: biological process
Evidence codes: IBA biological aspect of ancestor; IMP mutant phenotype

Genes annotated directly (1):
- GUK1 (guanylate kinase): involved in, IMP PMID:11063676; IMP PMID:1334480; IBA

GO term: GDP biosynthetic process
The chemical reactions and pathways resulting in the formation of GDP, guanosine 5'-diphosphate.
Identifier: GO:0046711
Synonyms: GDP anabolism; GDP biosynthesis; GDP formation; GDP synthesis
Parent terms: is a purine ribonucleotide biosynthetic process; is a purine ribonucleoside diphosphate biosynthetic process; is a GDP metabolic process
